microRNA set: RP11-6N17.6
Species: Homo sapiens
Database: miEAA, NPInter mature

microRNAs (2):
hsa-miR-212-5p hsa-miR-532-3p
